SRF (part 2 of 3)
Homo sapiens, Harmonizome dataset ENCODE Transcription Factor Targets

serum response factor (c-fos serum response element-binding transcription factor). This gene encodes a ubiquitous nuclear protein that stimulates both cell proliferation and differentiation. It is a member of the MADS (MCM1, Agamous, Deficiens, and SRF) box superfamily of transcription factors. This protein binds to the serum response element (SRE) in the promoter region of target genes. This protein regulates the activity of many immediate-early genes, for example c-fos, and thereby participates in cell cycle regulation, apoptosis, cell growth, and cell differentiation. This gene is the downstream target of many pathways; for example, the mitogen-activated protein kinase pathway (MAPK) that acts through the ternary complex factors (TCFs). Two transcript variants encoding different isoforms have been found for this gene. [provided by RefSeq, May 2014] (NCBI Entrez Gene Database, 6722)

Link: http://www.ncbi.nlm.nih.gov/gene/6722
Set type: transcription factor
Association: target gene-transcription factor associations by binding of transcription factor near transcription start site of gene
Measurement: transcription factor DNA-binding by ChIP-seq

Genes, continued:
TEPSIN, MASTL, EIF4ENIF1, MGC72080, IL33, RBM7, EBNA1BP2, JMJD4, SAP30, TBC1D17, LIN52, NUTF2, ARFRP1, SLC35E2B, TTC14, TM2D3, PEX39, EIF4B, RNASET2, RAB1A, ANLN, EGLN2, SELENOS, SH3PXD2B, MYH7B,
CLP1, MOCS3, C5orf22, RPS6KA2, TRDMT1, SLFN5, DFFB, NCOA7, MKS1, PKM, SIL1, SNORA67, DCAF16, IFT46, MIR23AHG, KLHL42, SNORD51, MRPL30, TRAPPC6A, CS, TM4SF19, C3orf18, RASSF1, MIR22HG, BTRC,
TRAPPC14, PTGER4, WDR74, RPS4X, LINC01547, BTG1, ERVK13-1, ZBED11, CCL15, MIIP, CFAP58, MED4, RP9P, SDAD1, H1-4, LMBRD1, ZNF419, H2BC8, MYO1D, ZNF524, AP1G1, PRKAB1, MICU1, MTMR4, PTCD1,
SNRPB, SPINDOC, GCH1, TRIP4, MAGI1, MIXL1, LOC648987, GRHL2, SLC49A4, FSD2, ATG4A, PSME1, HEATR5A, KIN, HSPB1, ELF1, HMGXB4, ELOB, ACAD11, HYAL3, MEAF6, ZC3HC1, CYB5D2, B9D1, ERP29,
ARL8B, SLC44A1, ELP1, SNORD114-14, ZNF500, MCEE, RBMS1, RAD1, SVIP, TFB1M, FBXO36, MGAT4B, TM9SF4, GCDH, ABCC5, NOBOX, FDPS, LOC100506469, CYP4V2, TSG101, DNAJB11, MRPL16, AP4B1, MRPL33, B3GNT7,
SLC27A3, GATAD2A, PLXNB2, CD37, PTS, SNHG32, ZNF26, SEH1L, MIR596, FGF9, ZNF93, TMEM260, SMG7, NAMPT, MIR21, MED19, PDE4A, NTHL1, TCEANC2, AZI2, IGFN1, FCSK, WHR1, CCND1, DPM3,
MICOS13, APH1A, TNKS, SUPT4H1, PIK3R4, SMIM13, TSC22D4, RSPH1, NEFH, PTPRK, PEX11A, GTF3C2, OSBPL11, SPAG7, SNORD87, NEDD8-MDP1, FOXRED1, LRRC47, ST7, BTD, RNASEH1, TOP3B, TRNAU1AP, TLX3, RAB6A,
MIR4716, ICMT, ERCC6, RPS28, METTL2A, LRRC24, SNHG8, FANCL, ERCC3, GNAO1-AS1, SF3B5, ERN1, TRAPPC3, KIZ, SMPD3, CHCHD3, TMEM165, PABPC1L, ZNF839, ZNF81, EED, NASP, GGT7, ARFGAP2, H2AZ2,
ZFP36L2, ZBTB2, DCAF13, PTMS, SQSTM1, PKNOX1, SLC25A11, FUBP1, LMOD2, PSMD6, ACOT7, MIRLET7A2, ABCC4, BTBD19, MIR4453, CCNH, ZNF546, ARL16, ZNF260, DDX25, HNRNPC, GRINA, CPSF1, DGCR6, GFRA4,
GPHN, C1orf53, CTCF, FBXL13, CAST, ARHGEF19, RNF170, KLHL10, WEE1, CD72, MYH11, PADI2, OCEL1, HTR7P1, ZNF576, E2F3, RHEB, ARIH2, OSBPL9, BOK, MTBP, ULK1, NHP2, VIPAS39, NRDC,
MPZL1, ADGRG5, TUSC3, DSTN, TIGD6, JUN, LCP2, ALKBH6, PPBPP2, SUGP1, HOMER1, STRBP, SMU1, SLC20A1, ANKS4B, DDX27, LYSMD3, XPO6, DNMT1, RBPMS, ELL, DOCK4, DNAJC21, STPG3, CCR9,
RBM8A, SNORD43, KHDRBS1, CETN3, GPATCH4, DAAM1, RNASEK, LOC728613, COMMD6, SAT1, EPS15, FGR, FRG1BP, FGFRL1, MIR155HG, PRKCE, EBP, GSTP1, PCYT1A, EDC4, BSDC1, COPS4, BIVM, WRAP53, MEN1,
MMS22L, KPNB1, CNTROB, COX5B, VKORC1, TMEM141, DNAAF5, SCYL3, NACC1, MIR3917, TTC27, ALDH6A1, THAP7, TLR7, ARHGAP23, CPNE8, PIGM, H4C5, APBB2, PARP11, DOT1L, FBXO16, HEATR6, SELENOK, SETX,
NOP53, ELMOD3, MAP3K20, PRKAG1, ARMC1, FKBP1A, PPFIBP1, C1RL-AS1, HARS1, SRRT, ARRB2, BCRP2, MTFR1, AIMP2, MRNIP, TRIR, KIAA0753, TERF1, RPA2, TLR1, TSEN2, NBPF1, SNORD29, MIR4714, TMED4,
UHRF1, FUT4, WDR13, MXD3, HERC5, DCPH1, DACT3, NIT1, SRFBP1, SNORD114-13, UFD1, YY1AP1, PDIA6, KDELR2, TRMT2A, TAF5L, EIF4A1, GATAD1, NOM1, C2orf68, EFHD1, R3HCC1, VPS53, TENT4B, LRP6,
HIF1AN, SPAG5, CACFD1, SUDS3, MIR4781, LOC730102, POLK, LOC100132891, METTL25, METTL26, SON, AASDH, PRRG2, GAGE12J, ADM, MIR4470, RPA1, KCNJ11, GBP1, ZNF84, DNAL4, APOE, SREBF2, MROH8, SCD5,
ZNF768, TRAPPC1, SLC61A1, CDKN2AIP, ASIC4, DMAP1, RNF141, JRK, MIR4500HG, ADK, ATXN3, PCBP2, HEXA-AS1, CCDC90B, PI4KA, CENPE, SLC16A6, H3C2, LRRC8E, PANK4, LETM1, POLRMT, ZNF140, ANKRD19P, SLC9B2,
DHTKD1, CDKN2A, HAUS5, PRKAG3, MYC, ZNF823, NUS1, ASPH, METTL25B, DYNC2LI1, VKORC1L1, ATOSB, SVIL, MKRN2, SETD3, GUSB, MCUR1, SCIMP, KCNQ4, SCAND2P, DEFB132, TRDN, FLJ33534, PRH1-PRR4, NDUFS1,
MRPL40, COPZ2, KCTD10, ZNF783, MTX2, POLM, MIR4727, DMPK, EEF2, LARS1, HMGN3, SPRYD7, ITGB1, RHBDL1, HACD1, VPS33B, PPP1R12B, H2AZ1, RPL13, SIX5, ZNF611, TFG, SLC39A14, ARFIP1, ZFYVE21,
WDR27, RUNDC3B, SLC5A11, MYLIP, NPM3, ZGRF1, PPP5C, RNF19B, IKZF2, ALKBH1, ZNF280D, MROH1, INPP5K, DROSHA, GLUD1, GPSM2, PSME3IP1, H2AC15, ATP2A2, NFS1, AFTPH, TCHP, MIR4462, ATG16L1, PLEKHG4,
CBX3, EMP3, PEAK3, POLA1, LOC100506713, NBL1, CDC25A, CLCC1, PRADC1, MAP3K14, RPL14, FOXJ3, CIRSR, TSPAN6, CCDC146, ZNF181, ARHGAP33, MEF2A, PDCD5, STAT2, TAF10, LOC100132352, RNH1, TUBB4B, RALB,
CACNG3, KIAA0825, MTG1, PAN3-AS1, SLC38A9, NOL7, TRMT11, COX7A2, FRG1, URB1, SSR4P1, POC1A, P2RX4, PHRF1, KDM5C, TRPC4AP, RND3, ZNF292, ZBTB11, INAFM1, TRAPPC12, SLC16A14, MAML1, TMEM17, INSR,
TRIAP1, RCOR1, FGFBP3, CFAP61, EEF1AKMT3, TSLIG3B, CENPI, PDHA1, KLHL21, C21orf91, RNF139, HCN3, RASAL3, AP3B1, CYB5A, ZNF8, METTL15, NKAP, COG3, CEP295, DECR1, EIF4A2, GLTP, PSMA7, TBCE,
ENOPH1, SP2, AKAP1, FRS3, NFATC2, ZNF451, WIPI1, CUEDC1, YLPM1, MTTP, RDH14, ORC4, ZBTB37, SPAG9, COQ8A, CNOT2, LSM4, CXXC5, ZNF562, CTNS, METTL5, NPDC1, FLJ42351, ZER1, PLBD2,
MIR1915, ORAI1, VPS29, C4orf36, KRAS, UFSP1, SND1, CCDC136, TNFSF14, DCTN6, CNEP1R1, ZBBX, SH3BGR, PRKACB, PGP, RPL23AP53, SPATA18, MINPP1, MAFG, POU6F1, HNRNPH3, TXNL4B, ANKZF1, ZNF595, KAT7,
VPS37C, ZYG11A, GEMIN8, RPL23AP82, DPP7, HSPA8, RAD18, PJVK, TM4SF19-DYNLT2B, PPP1R9B, RNF223, RBM23, ST3GAL1, LOC100130700, EAF2, INTS1, CAAP1, ZNF446, GTF2H2, PPIF, RNF20, DBIL5P, WDR47, CCDC86, C1orf174,
PDHX, H2AJ, XRCC1, LANCL2, CNN1, STXBP5, TEAD2, PLCB3, PELO, CNPY2, TAF3, NUP58, SSR3, TSPAN7, SS18L2, SRSF2, CDC25C, DPY19L3, NKX2-2, U2AF2, NFYC, CDCA5, ATP5IF1, TOMM6, ADAM2,
AP2A1, MAEA, MIR3170, MORF4L1, NEK7, MIR1470, HNRNPLL, PTP4A3, PRPF40B, POLR2E, MEMO1, NREP, AUH, CTU1, NSDHL, RPL28, ABHD6, ERGIC2, ZNF766, ZNF777, TMX2, TRMO, DDX46, GALNT12, HACE1,
MCM8, USP31, CLCN6, DRG2, VTN, LLGL2, ABHD10, EPN1, MYO16, TSEN15, CNOT9, PTP4A1, RPS16, C8orf33, PPARGC1B, DEPDC1B, IMPACT, GUF1, INTS3, ASB16-AS1, ARMC5, DPYSL4, CATSPERG, MYH9, INO80C,
ABCA3, HDIP1, SLC5A3, METTL13, MIR152, NFAT5, EIF3B, USP14, ICAM5, CHEK1, RRP15, LOC100130691, CALR, PRDM9, CCNT1, CACTIN, CCDC88B, RAD21-AS1, DNAJC24, TUBGCP3, POFUT2, CWC15, ZNF470, SNORD35B, CCT6B,
ERLN, TRMT5, DDX42, SLC30A6, GTPBP3, PEX16, RPL27, CRCP, TTC9B, HARS2, SNORD17, ADRM1, TALDO1, PITHD1, PRP4K, TMEM40, ALMS1, ZNF25, KRTCAP2, DIPK1A, PAN2, MRM1, SNORD45A, TMEM11, MIR3150A,
E2F8, PDIA4, NIPA2, DCTN2, DRC5, FBXL22, RPS6KC1, DXO, TMEM184A, IRX2-DT, ZFAND2B, NIFK, ZNF605, H4C13, CSNK1A1, CD81, RAD54L, ADIPOR1, RNF31, ZDHHC6, CNIH4, UBE3B, ZNF433, SLC71A2, MIR148B,
ZBTB7B, CDCA8, ARHGDIA, SNORD50B, DCAF4, DNAAF10, TBXAS1, CHEK2, XRCC3, SOST, GFM1, TNRC6A, LAMTOR1, LSM6, SLC38A6, DNAJC25, CENPU, TPM4, CAPRIN2, CCDC138, BAK1, GABPB1, NICN1, CD22, CNOT1,
PSME4, GPCPD1, PAK2, POLR2A, H2AC12, NDUFAF1, LTAP1, TOR4A, APLF, CDK5RAP2, RNF151, RPS6KA5, CYSRT1, PHF13, ZNG1C, MIR3649, LOC100630923, FLJ36000, CRKL, RNU12, LMBR1L, GON4L, FNTB, TPM2, NAGA,
NOSIP, LINC00184, SLC35B4, SLED1, XPNPEP1, SLC29A2, LINC00526, COX10, ZNF786, SGCE, ITFG1, FBXL19-AS1, AURKB, METTL1, ACTG1, ZSWIM1, ZNF449, SRARP, PPTC7, YIPF2, HMG20B, NUP35, WDR3, LOH12CR2, SLC30A10,
PDLIM7, NDUFB3, EIF5A, FTSJ1, MIR30C2, ATP5F1B, FIZ1, GSS, PARD6A, STK38L, GART, ZBTB5, ZNF805, LINC02897, CCDC169, DRC10, NFYA, MAT2A, MPI, SLC66A1LP, MIR3687-1, USP8, TRAF7, TMEM167B, POLR3C,
BIRC6, FKBP3, ZMPSTE24, MRM3, FYB2, COX20, H1-5, EEF1E1-BLOC1S5, CHTOP, MTHFD2L, GLYCTK, PSMC2, CSNK2A2, HECTD3, GCN1, ARMC10, SNORD77, RELL2, CWC22, UQCC3, RUBCN, CISD2, NDUFC2, CHAF1A, YIF1A,
TXNL4A, IFRD2, HES4, NR1D2, CREG1, B3GLCT, DTWD2, CLBA1, GALK2, ETV6, HNRNPM, CCDC191, GMFG, TSHZ3, TFAP4, NDRG1, LTV1, CNOT10, EFEMP2, TOR1A, INVS, JMJD8, CCL22, RNF6, SORCS2,
LRRC58, TCP1, CENPT, STKLD1, ESYT2, MLST8, C19orf53, PGD, NPHP3, PI4K2A, SLC30A5, TAPBPL, ZC3H8, PCBD2, ZEB2, TOMM7, FAM193A, CIMAP1A, ADCK5, EIPR1, TADA1, GYG1, BRD3OS, DRC2, LAMB1,
CYP46A1, ATP5PF, SF3A1, ING4, PITPNA, ERI1, RCC1, LOC646626, DHX30, SINHCAF, CYBC1, CMC2, KYAT1, CYTH1, RPSA, THAP4, NFYB, LOC256880, UGP2, CEP170, MORC2, SNRPD1, MZT2A, VWDE, NRBP1,
CDK7, MRPL53, YTHDF2, MYCL, RPL37, HBP1, PRMT2, LINC02694, CCDC150, SNHG11, TMEM134, NBEAL1, PPP1CC, MIR648, FLVCR1, SDE2, HNRNPR, DZANK1, GINS3, POMT2, NLRP1, MLLT10, CDK5RAP3, BOLA1, UBN2,
GPATCH8, B3GALNT2, LCMT1, LILRA6, KLHDC3, SQOR, EMC1, LOC389705, MBOAT7, KRABD3, QRICH1, CDIN1, THAP7-AS1, H3-3B, ZNF746, NOLC1, UTP14A, SEC13, MIR3188, NCOA2, GALNT3, NOP2, CLCN2, RPL37A, BAZ2B,
DORIP1, ACSF3, FRAT2, RPN1, HNRNPD, TBC1D4, ATP1B3, MIR3651, PRKDC, PSMB3, BUD23, WASHC4, MYDGF, PEMT, CHPF, CENPBD1P, SAAL1, TXNDC16, PELP1, ZNF561, OCSTAMP, CST6, DNAJA3, SNAPC1, ZSCAN9,
RAB34, GTF3C5, HSD17B7, SETD5, KIAA0319L, ABHD8, NUP54, ALDH16A1, TEAD4, TENT5A, RECQL4, SAXO6, USP37, G3BP2, ST3GAL3, NMRK2, ZBTB24, UBE2N, PTCD2, VANGL2, COA4, NOL10, PPM1B, KDM1A, MLLT1,
PNPLA7, SDHC, SPRED1, VMA22, SEC23A, SIRAL2, CCT4, RPL7L1, OGA, NUP98, ZFP91, MIR3928, GJA8, QSOX2, MIR182, DNAJC17, H1-10, DDX11L2, ANKRD17, USP44, NR2F6, GLYR1, PSMC4, STX5, TRMT1,
CFAP20, ORAI2, TBC1D1, TSPAN17, SRP19, PLXNB1, RBSN, ESYT1, ERP44, ATP5F1E, MIR4522, ANKRD13A, TRIM17, LOC285074, PNPLA2, FBXW9, LDLR, SNORA14B, N4BP1, LINC01555, TXN2, MIS12, UQCRH, GATM, ARF3,
SNORD25, EHBP1L1, MRPS33, SNORA7A, EIF1B, GTPBP2, NDC1, RPRD2, GCLC, WDR83OS, LMNA, CDK13, FAM13B, SNAP47, PERP, CPED1, BLM, TLCD1, GPBP1, U2SURP, AFG2A, CHP1, DYNLRB1, WDR53, TOPBP1,
RSF1, MAIP1, AKAP17A, HSF1, THAP5, TBC1D22A, HOXB5, MRTFA, LRRC26, AGA, PTPN1, SORL1, LOC100289511, CCDC12, GHITM, PPCDC, DR1, SALL2, DPY19L4, TMEM106C, TSPAN31, NFIA, SLC39A9, ZDHHC15, CHD9,
RPS7, RPIA, CCPG1, ITGB3, PSMA3-AS1, TIMM10, SPEF1, PARK7, WDFY1, KIDINS220, FAM168A, PPP1R12A, ARMCX5, ING1, H4C12, RPL18, PPP1R3E, KMT5B, C6orf89, APOLD1, POLE, CASZ1, MLLT11, TAF1A, IK,
POLQ, SNRPN, SNAP29, TOB1, OSBPL2, PEX26, MIR3925, FAM149B1, MIR193B, MID1, ZNF354A, ZNF286A, CENPW, CDKAL1, ELMOD2, STUB1, ZNF830, OXCT1, CRPPA, PCNP, TOR1B, MAPK1, ZCCHC7, DERL1, MAT1A,
BOLA3-DT, RPL26, NUDT3, LINC00862, CNPY3, LRP8, WIPI2, YARS1, TRMT61A, ATXN7L3, RPLP2, CASP6, ATP6V0B, MATCAP1, MELTF, MIR3944, ARHGEF26, PEDS1-UBE2V1, SLC20A2, FAM227B, SH2D3A, SRSF7, DUS1L, HMGCR, RBM42,
FBXO31, SEC22A, NCAPG, ACP2, SPAST, PSMD10, FAAH, SPTLC2, TAX1BP3, ZNF653, LCORL, FHL2, NEU4, MEIOB, EGR4, CTU2, C1QL4, DDX6, KATNA1, XRCC6, SNX11, CARD8, PPP1R35, PRDM4, AACS,
PPAN, BICRA, RAB27B, SLC11A2, LAMP2, UBE2J2, PURG, RABEP2, HSBP1L1, SNORD101, UPB1, LIPT2, TPK1, CDC42SE2, ZNF48, SLC2A4, HNRNPH1, ZNF782, BOLA3, KCNK3, LOC100288842, MOSPD3, LOC286359, DLD, NT5E,
SF1, RCHY1, C9orf78, ZKSCAN4, LDHB, E2F2, DHCR24, GCSH, RPPH1, RPS24, ACTG2, KLHDC8B, FAM3C, TK1, SRSF1, NTAQ1, NDUFA10, RRP9, AARS2, AARSD1, SMARCD2, MTHFD1, PPIL1, USP53, LRSAM1,
NDUFAB1, TRUB2, CLU, FAM135A, POC1B-GALNT4, RPL31, TMEM128, ANGPTL6, MIR210, AP2S1, SAMD4B, KLHL15, RPS3A, MTRF1L, POLR1HASP, SLAIN2, DOCK8, SLC38A7, TP53, RIT1, TNFAIP1, NEDD1, SLC37A3, PCDHA8, SSR4,
AIF1L, HPS5, IFT80, HAUS8, PSPH, STX10, DDB1, CPSF4, APBA3, BCL7A, WDR83, RMND1, BTBD1, BRPF1, GPD2, SAMD13, UQCC5, ZNF644, TMEM258, PGAP3, ARHGEF26-AS1, PPP1R15B, ARB2BP, TOLLIP, MIR4453HG,
NBAS, PSCA, RANBP6, LOC100507217, MYL9, TSN, GET4, PHF12, RPS27A, SMG9, PABPN1, SLC35A4, LYSET, CAPN5, ALPK1, SMIM19, DRC8, GPS2, QTRT2, TOE1, CAVIN3, RTRAF, ATAD2, EXTL2, LOC100506844,
MAP3K3, RGS9BP, VPS18, ZC3H4, ZDHHC21, PIAS3, DENND4A, RCC2, LOC100287792, CCDC85B, YIPF5, GNA12, NAPG, ALG1, TFE3, MECR, TMEM248, CBX3P2, FMNL2, IPCEF1, TRUB1, MALT1, RERE, PABPC4, PABIR3,
PRMT1, TMEM230, QPCTL, TMEM14C, B4GALT1, CACNA2D1, RBMXL1, WDR41, STXBP4, CCL3, MIS18BP1, CCDC134, RTTN, API5, ATP6AP2, MIDN, GULP1, PNKD, POP4, OAS3, SEMA4F, ALX4, USP46, MRPS35, PCDH8,
SNRNP200, DLG2, AMN1, DNAJC11, IZUMO4, ZNF222, ABRACL, HOXB3, UQCRQ, ZGPAT, FGF18, TEX264, RPS3, ZCRB1, FAM89B, SNORA84, KCNMB1, ATG3, USE1, DNAJC9, EIF5A2, ORC1, SENP5, NDUFS5, TMEM126B,
SNORD99, NODAL, RPS14, SERHL, BDP1, BAIAP2L1, AUP1, NUMB, RMRP, CSNK2A1, RBBP7, ANKS3, BRCA1, STRN3, MIR3613, CTC1, TPR, EEA1, UIMC1, TMEM63A, WBP4, ALKBH5, FAM117B, MYEOV, WHRN,
MEIS1, GPHRB, XKR7, PSD, SUFU, ADARB1, PBK, UHRF2, NECTIN3, LOC100507053, PLK2, KNL1, MDP1, GHDC, RPL12, RSRC2, OTX1, TSR1, EFCAB10, PRORP, TNRC18, BCKDK, AAAS, TAPT1, SBF2,
ZNF436, TRA2B, MED7, MYB, MIR4434, CTBP1-DT, PMEPA1, TATDN3, FOSB, TMEM9, ARF6, MTIF2, SIDT2, ANXA3, USP25, HS3ST3B1, MRPS14, SUPT5H, STT3A, SNORD45C, STAT1, PIGU, POP1, LOC63930, RBBP5,
CAMKK1, PCDHA11, CPNE4, RPL23A, NFATC2IP, CYP2R1, ALKBH3, GTF2H3, C8orf44, LOC102288414, AXIN2, FBH1, RNF148, ISCA1, FCHSD2, BATF2, IRF4, CIAO3, TM7SF2, LOC113230, MIR2861, SUPT7L, FAM168B, AP3M1, PARP8,
EXOSC2, LGMN, UBXN7, INPP5A, CTNNBL1, ELAVL3, CEP135, TRIM45, IGHMBP2, FBXO48, ZNF646, HNRNPL, C1QTNF6, STARD3, KIAA1328, COG5, ATXN2L, PARP1, DET1, ANKRD27, USP16, TMEM170A, TBX6, ANKRD39, SRGAP1,
VWA1, MOB3A, SYMPK, RWDD4, ZFAND2A, TOR3A, SLC6A6, CEACAM21, CPSF7, ZFC3H1, GLT8D1, C1D, TRIM52, STK3, SNORA9, TCERG1, ERAL1, KNSTRN, PATL1, ABI2, SNRPA, KBTBD2, S100A10, BCAS2, RASA1,
FAABTP, TRIM6-TRIM34, TSNARE1, ZNF567, NDUFA3, MED8, TTYH2, PEX5, SCAF11, RABGAP1, MAP2K6, DDX51, SCAND1, LOXL4, EARS2, HECTD1, SIX2, DPY30, MIR3678, SESN1, SEPHS2, NOL9, RAB27A, UBE2Q2, RUNDC1,
KIF2A, IQCN, ZNF687, MAPK7, SLC52A2, WFS1, CPT2, ARMCX5-GPRASP2, PLPPR2, PUS10, LRATD2, IPO7, MAP3K13, RBM15, PDGFA, XRN1, GPKOW, CMIP, TAF7, NFKBIZ, NDUFC2-KCTD14, DTD1, CSE1L, ZNF138, VDAC3,
STX17, SNORD105, ZDHHC3, MAK16, PIGQ, TESK2, GAMT, DBI, ASF1A, TROAP, AFF4, BTN2A1, TMEM259, LRWD1, ZBTB20, HUWE1, CCDC110, RNMT, ZNRD2, WDR45B, CAV1, KPNA3, MIDEAS, TRIM59, TPRKB,
ATP1A1, THADA, EFCAB13, ZNF205, MED21, DERL2, ANKRD2, ADIPOR2, USP33, CTNNBIP1, ZBTB43, UBL7, ATRAID, SAMTOR, ACVR2A, TATDN1, RWDD1, CCL5, SLC25A25, MAN2C1, SH2B1, PDE6D, RAB8A, VPS13B, SNORA17A,
BCKDHB, ROCK1, FXN, CELSR3, LOC154761, MTX1, SLIT2, PSMB1, GPS1, TMEM256, CST3, GPR137C, MIR4734, INO80B-WBP1, DNTTIP1, SLC25A28, LDHA, SNX3, FAM86FP, MIR181A2HG, TRIP12, SLC25A21, KIF6, SEMA3G, TEDC1,
ZNF414, XIST, HIBCH, GATAD2B, COA8, LDAF1, FEM1A, CRTC2, RSBN1, CFAP210, THUMPD1, ZCCHC2, UBE2F-SCLY, BRCA2, C2orf76, LRTOMT, XPNPEP3, ACOT13, PHF5A, PSMD8, STT3B, ZNF436-AS1, CD48, B3GALT4, RPL6,
WDR4, HPX, TAGAP, FCF1, EDA2R, TAGLN2, EIF2AK2, C8orf44-SGK3, CXXC1, ZNF169, DDR2, NOC3L, BLK, MED14, PPP1R37, DESI1, TRIP10, PTDSS2, UGGT1, C11orf24, NRG3, HDAC10, FKBPL, LPP, IMP3,
GOLGA2, LGR4, SLITRK6, ATF7, ALG3, KRT10-AS1, AHSA1, C1GALT1, NHLRC3, H2AC20, LRRC40, WDR5B, DCUN1D2, ZC3H15, FDXR, TRPV2, PEPD, LSM10, CALM1, PLEC, ADAM17, PNPLA6, NLRX1, GSTCD, CCT7,
ADNP, CREBRF, SRCIN1, ZNF398, OPA3, PEX10, SIK1, MAFK, YJU2B, IREB2, LMAN2L, NCDN, XRCC4, GPALPP1, POTEG, COLGALT1, GDPGP1, SNORD46, B4GALT7, COX11, COPS5, MIPOL1, FEM1C, ANAPC13, VCL,
PARS2, SPECC1, TARBP2, TFRC, EFCAB7, TMEM208, KLF10, TINF2, TMEM170B, LINC02908, KIFBP, VTA1, CENPL, YTHDF1, DIMT1, ZSCAN32, GRB2, PSMA5, DGKA, GTF3C4, TOMM40, PLIN3, HTRA2, MAD1L1, ATP8B2,
MERTK, NFATC3, ST6GALNAC3, ARRDC3, LOC100505658, CIMAP3, VAPB, BUD13, SASS6, FRMD5, OARD1, IRF2BP1, MACROD1, CLIC4, LLPH, GRAMD4, COX7B2, CUTA, DDX56, CLTA, DOCK7, TAF9, MARCHF5, TENT4A, MAP4,
MRPL3, TMEM25, NADK2, UFSP2, DHRS13, SHMT1, ARNT, YME1L1, GNG5, EEF1D, C21orf58, MED18, LMTK2, SOCS1, TMX4, BCAT2, TEAD1, TRAPPC2L, DSN1, SPATA12, MIPEP, EIF4E, TYW1B, SIX4, SCFD1,
NFIL3, ZC3H11A, NCOR2, SMIM14, PLEKHH1, ITPK1, SERAC1, SMNDC1, LENG9, KLHL26, SLC68A1, TMEM38A, PIK3R3, PIN1, SKIC3, CHRAC1, NFKB1, AAGAB, UNC13D, SCOC, ITGA2, AP2M1, HUS1, MIR639, SCAMP1,
INTS4, NUDT16, GAPDH, QSER1, LYPD1, EMB, ZEB1-AS1, SRSF3, EPB41L5, TMEM167A, HAUS7, FNDC3B, TMEM37, ARHGAP5, STK35, EDC3, VSNL1, MESD, COG6, RABL6, PBLD, LMOD1, PDCD11, ALKBH7, ISY1-RAB43,
POLR3G, MRPL49, TPRN, IL1R1, ZDHHC18, IRF2BP2, ZNF497, JPT1, TMEM267, E2F7, HDHD5-AS1, UVSSA, RASA2, ZNF200, MIA2, RNF214, CHMP4B, CCDC97, AK3, UBC, PLK1, HBS1L, PACSIN2, COA5, PA2G4,
H2BC10, TOP3A, MIR1915HG, KIAA1549, RYBP, CTCFL, MYL12B, GFAP, LYSMD1, GTF2H2C, UQCC4, DLEU2, LOC100499489, NDUFS8, POLR3E, CORO6, MARCHF9, SLMAP, SLC75A1, PXT1, SLC27A4, LRP12, BET1, SYCE2, CAP1,
QARS, CCDC14, CCNB1IP1, REXO1, APTX, KIF23, UPF2, TRIM35, NSUN3, DMTF1, NPS, GMEB2, SNX1, DUSP28, RABL3, MICALL2, CEP63, SNX15, ZNF367, GPN3, TFAP2C, IDH1, USP42, RCOR3, ZDHHC7,
ROGDI, CLHC1, TRAM1, YIPF6, LMCD1, ZKSCAN5, POLR1E, KIF16B, ELOVL6, PACRG, NCKIPSD, KCTD2, KCTD11, H4C8, CC2D1A, ZNF775, SLC35E1, SETD9, MTMR6, DCLRE1B, DDX52, GLIPR1, NAPA, RAB33A, TMEM203,
SEC23IP, SUN2, MED9, CTBP1, SNORA71E, TRPM7, PALLD, EXOSC8, ULK2, RAB11A, EMG1, SCO1, MRPS6, SMARCAL1, SRSF5, HTT, MIR17, BLOC1S5, PPIA, POGLUT2, PPM1M, ZBTB26, TSC2, NAPSA, CCDC142,
DHX8, NAA35, MEAK7, SMYD2, FGL1, SGMS1, LOC100506083, NIP7, MGRN1, TMEM60, FAM53C, PMS2, CDK2AP2, SNAPIN, UBALD1, EMC4, ZNF75A, SLC39A6, SPATS2, SFT2D3, FRS2, FAM86C2P, CFAP69, XRRA1, SMC4,
IRF3, MCRS1, JAK2, HSD11B2, POT1, SNHG12, RARS2, H2AC8, KDM1B, PPP2R5C, STIP1, ZSWIM6, AP4E1, LAMC2, YWHAZ, GGA3, PUS7L, ACSL3, XPC, DDA1, SYVN1, DENND3, IL32, BLOC1S3, PHAX,
TTC17, THAP11, PLEKHH3, BYSL, MEPCE, RBM15B, ANKRD16, ASB7, USP40, SSBP4, EPHX3, PTBP3, SAMD8, ZNF212, SLFN13, EIF5B, KCNH6, MCTS1, NPRL2, MALL, LINC02870, OGG1, GALE, EXOSC6, SENP2,
RPL7, RAF1, TAB2, DNM2, NOL8, KCNA1, ST6GAL2, CLPB, PMS2P4, RPL22L1, CCDC57, SLC25A20, SMAD3, ZCCHC17, PIH1D2, MCU, RPL36AL, MALAT1, USP38, MTFR2, HBEGF, TMEM232, LAMB3, PRM1, SMG7-AS1,
SLC48A1, ZNF606, INPP5E, FDFT1, CNP, CCNC, COPS7A, MAP3K8, MCOLN1, KLF1, FHIT, SERTAD4-AS1, ZNF689, KIF1B, TMEM129, GIMAP8, ARHGEF12, MIR4687, SCARNA27, TMEM198B, GNG3, RAB11FIP1, CSNK1G1, FAM221A, DHX40,
ELP5, UNC45A, HDAC3, THAP6, CREB1, KCNK15, LAMTOR4, TGFB1I1, FHIP2B, TMEM109, UFC1, PSMF1, PRKN, MAPK14, SP140, LOC100130950, H4C16, MINDY3, SNRNP27, PEX3, PLTP, MYG1, PSMD2, ZDHHC5, DBF4,
TCTN3, HNRNPA1, RNF166, ESRP1, POLR1G, CITED4, SLC8A3, NABP1, CNBP, UBXN6, BLVRB, CYB5R3, MRPL43, ZNF282, EGLN1, LOC100289230, YTHDF3, FAM162A, CAP2, SULT1B1, C11orf68, ATP9A, GTF2B, KIF1C, MFSD11,
VPS26C, EEF1AKMT2, RUSC2, MIR1284, GRB7, BCL2, FOXN3, SRD5A1, SDC2, MICOS10, TSLIG3C, WFDC3, PPWD1, HMGB2, CDKN1B, RPL36, CRAMP1, DCP1A, RUVBL1, PPIB, BICD1, CCDC126, MCM10, COMMD5, DCUN1D5,
PCBP1, ATPAF1, ZNF879, PCBP1-AS1, SNORD24, NPHP3-ACAD11, CPEB4, CMTR2, GDF9, CSTF1, KARS1, CDH17, LOC100506746, RCAN1, CHFR, KAAG1, TTN, VEZT, HERC4, TOP1MT, PTPRCAP, TIMM9, LEAP2, PACRGL, MARK2,
MTHFR, RAB1B, TIGD4, CSTF3, UCHL5, FGFR1OP2, CYP26A1, SLC12A2, APOC1P1, PAGR1, TASOR2, CDV3, NINL, TXNRD2, GMDS, MLLT3, SEC11A, TYW2, SIK3, C2CD3, MIR3143, ZNF460, LSMEM1, SBDS, FOXO6,
CDC34, MAGOHB, DYNC2H1, INTS12, IKZF3, TEX28, RAP2A, ZNF202, NDUFB9, YPEL1, FAAP100, FOXS1, ITPRID2, ZNF507, PPP1CA, RACGAP1, MIR3662, ACTMAP, SLC27A1, LIG3, MYL4, PFKFB3, IGFBP6, PCTP, DNAJC16,
ACIN1, SPRR2C, LPP-AS2, CDKN2B-AS1, DTD2, ITGB1BP2, HIGD1A, RFK, SERP1, NME1, PLEKHM3, PROKR1, BFAR, SNX16, RB1CC1, DIAPH1, HNRNPUL2-BSCL2, PNMT, KLHL20, RBM45, ZNF503-AS2, MRPL4, TFAM, TXNDC17, ADSL,
MCL1, BAX, RPL35A, FYTTD1, BRWD1, BBS1, HLTF, NOB1, ADH5, CBLB, PMAIP1, SPACA9, MAP3K9, NUP93, UBE3D, CAPN10, HINT3, SLC9B1, KDSR, SSNA1, CHPF2, KLHDC9, ZC3H13, WDR75, ANAPC10,
SLC25A30, KBTBD6, KIF20A, FAM86HP, DCAF1, BRWD1-AS1, TRAPPC4, MOB4, WRNIP1, RAPH1, EMC8, PARP3, IFT140, SELENOM, ABT1, MDH2, MIR1-1HG, EAPP, STK40, FBF1, MBIP, TSACC, PLAGL2, CBX7, RAP2C,
KIF9, THAP1, EPPK1, SYNRG, TLE4, DPP3, ATP1A1-AS1, CTNNA1, STK17B, ALKBH4, DNAH6, STX16-NPEPL1, CCDC152, PSEN1, BICD2, RPL32, IMP4, ZNF557, AGO3, DAP3, LOC100289361, USP48, DNAJC4, ZSCAN21, LIX1L,
SYTL3, ELAC2, SURF1, WASHC2C, SV2B, GABPA, KAZALD1, RNASEK-C17orf49, SUGT1P3, RPL3, IL12A, TRIM8, DHPS, MIR4426, MICAL1, MIR1324, ARFIP2, THOC5, LOC100289561, ARID3B, GCLM, LNP1, EIF2D, ZFYVE26, C12orf57,
PDAP1, PNPLA4, MYL3, H3C11, ZFP41, KIF14, MDH1, AK4, BBS5, CHD6, LRRC37A3, TRIP6, USP3, SLC43A1, GLUD2, TUBB3, MIR4650-1, TGS1, LRP10, PRORSD1P, TGOLN2, METAP2, PON2, PRPF38B, ALDH3A2,
TXNDC11, FTX, ATF3, STARD7, DAZAP1, NCAPD2, LOC286190, CSGALNACT2, ACYP2, SRRM1, TDRD7, ADISSP, RAP2B, ANKRD40, SNRPC, CTBS, MPP2, HNRNPUL2, DHX29, LOC344967, TIPARP-AS1, SFSWAP, MRPL48, PARPBP, ZNF501
